Organism: Mus musculus
Source: CellMarker 2.0
Tissue: Nasal cavity
Condition: normal

Marker genes (3):
- Thy1 (thymus cell antigen 1, theta): reported as CD90; experiment (PMID 33362781)
- Cd44 (CD44 antigen): experiment (PMID 33362781)
- Itgb1 (integrin beta 1 (fibronectin receptor beta)): reported as CD29; experiment (PMID 33362781)

Cell type: Olfactory ecto-mesenchymal stem cell(OE-MSC), Nasal cavity
Papers: Olfactory Ecto-Mesenchymal Stem Cell-Derived Exosomes Ameliorate Experimental Colitis via Modulating Th1/Th17 and Treg Cell Responses. Frontiers in immunology 2020 (PMID 33362781)
